Compound: SAQUINAVIR
Species: Homo sapiens
Database: Probes & Drugs

Targets (35):
- ABCB1 (ATP binding cassette subfamily B member 1): biochemical pActivity 5.8; cellular pActivity 4.92
- ABCB11 (ATP binding cassette subfamily B member 11): biochemical pActivity 5.42; cellular pActivity 5.42
- ABCC3 (ATP binding cassette subfamily C member 3): cellular pActivity 4.38
- ABCC4 (ATP binding cassette subfamily C member 4 (PEL blood group)): cellular pActivity 4.23
- ABCG2 (ATP binding cassette subfamily G member 2 (JR blood group)): cellular pActivity 4.71
- ALDH1A1 (aldehyde dehydrogenase 1 family member A1): biochemical pActivity 4.4
- AMPC: biochemical pActivity 4.4
- AVPR1A (arginine vasopressin receptor 1A): cellular pActivity 4.96
- CACNA1C (calcium voltage-gated channel subunit alpha1 C): cellular pActivity 5.72
- CACNA1D (calcium voltage-gated channel subunit alpha1 D): cellular pActivity 5.72
- CACNA1F (calcium voltage-gated channel subunit alpha1 F): cellular pActivity 5.72
- CACNA1S (calcium voltage-gated channel subunit alpha1 S): cellular pActivity 5.72
- CRT: biochemical pActivity 4.89; cellular pActivity 4.89
- CYP3A4 (cytochrome P450 family 3 subfamily A member 4): biochemical pActivity 6.01
- DRD2 (dopamine receptor D2): biochemical pActivity 5.0
- DRD3 (dopamine receptor D3): cellular pActivity 5.04
- ERVW-4 (endogenous retrovirus group W member 4): inhibitor; biochemical pActivity 9.4; drug target
- FTL (ferritin light chain): biochemical pActivity 4.5
- GAG-POL: inhibitor
- GHSR (growth hormone secretagogue receptor): biochemical pActivity 4.63
- HIF1A (hypoxia inducible factor 1 subunit alpha): biochemical pActivity 4.1
- HTR1A (5-hydroxytryptamine receptor 1A): biochemical pActivity 4.78; cellular pActivity 5.49
- HTR2B (5-hydroxytryptamine receptor 2B): cellular pActivity 4.36
- KCNH2 (potassium voltage-gated channel subfamily H member 2): biochemical pActivity 5.12
- LMNA (lamin A/C): biochemical pActivity 4.9
- OPRD1 (opioid receptor delta 1): cellular pActivity 4.78
- OPRK1 (opioid receptor kappa 1): biochemical pActivity 5.61; cellular pActivity 5.36
- OPRM1 (opioid receptor mu 1): biochemical pActivity 4.8; cellular pActivity 5.22
- REP: biochemical pActivity 5.0
- SLC22A1 (solute carrier family 22 member 1): cellular pActivity 5.08
- SLC6A3 (solute carrier family 6 member 3): biochemical pActivity 4.92; cellular pActivity 4.5
- TACR2 (tachykinin receptor 2): cellular pActivity 5.44
- TBXAS1 (thromboxane A synthase 1): cellular pActivity 5.66
- TP53 (tumor protein p53): biochemical pActivity 4.4
- ZC3H14 (zinc finger CCCH-type containing 14): binding agent
